# isoprenoid biosynthetic process

Organism: Homo sapiens
Source: Harmonizome dataset GO Biological Process Annotations 2015
Set type: biological process

The chemical reactions and pathways resulting in the formation of any isoprenoid compound, isoprene (2-methylbuta-1,3-diene) or compounds containing or derived from linked isoprene (3-methyl-2-butenylene) residues. (Gene Ontology, GO_0008299)

Genes (22):
- GGPS1 (geranylgeranyl diphosphate synthase 1)
- COQ2 (coenzyme Q2, polyprenyltransferase)
- CRPPA (CDP-L-ribitol pyrophosphorylase A)
- FDFT1 (farnesyl-diphosphate farnesyltransferase 1)
- HMGCS2 (3-hydroxy-3-methylglutaryl-CoA synthase 2)
- FDPS (farnesyl diphosphate synthase)
- DHRS9 (dehydrogenase/reductase 9)
- PDSS2 (decaprenyl diphosphate synthase subunit 2)
- PDSS1 (decaprenyl diphosphate synthase subunit 1)
- IDI2 (isopentenyl-diphosphate delta isomerase 2)
- MVK (mevalonate kinase)
- HMGCR (3-hydroxy-3-methylglutaryl-CoA reductase)
- DPAGT1 (dolichyl-phosphate N-acetylglucosaminephosphotransferase 1)
- CYP1A1 (cytochrome P450 family 1 subfamily A member 1)
- ALDH1A3 (aldehyde dehydrogenase 1 family member A3)
- MVD (mevalonate diphosphate decarboxylase)
- IDI1 (isopentenyl-diphosphate delta isomerase 1)
- ALDH8A1 (aldehyde dehydrogenase 8 family member A1)
- BCO1 (beta-carotene oxygenase 1)
- HMGCS1 (3-hydroxy-3-methylglutaryl-CoA synthase 1)
- ALDH1A2 (aldehyde dehydrogenase 1 family member A2)
- RDH10 (retinol dehydrogenase 10)

Link: http://amigo.geneontology.org/amigo/term/GO:0008299
